SNX11 (Homo sapiens): relations recorded in curated interaction databases

SNX11 interacts with AP3B1 (BioGRID) [PMID 26186194]; AREG (IntAct/BioGRID) [PMID 28514442, 33961781]; ARL6IP1 (IntAct/BioGRID) [PMID 25416956, 32296183]; BMPR1A (IntAct/BioGRID) [PMID 26186194, 28514442, 33961781]; CHEK1 (IntAct/BioGRID) [PMID 26186194, 28514442]; CTU1 (BioGRID) [PMID 26186194]; CUL3 (BioGRID) [PMID 35563538]; DCAF10 (IntAct/BioGRID) [PMID 26186194, 28514442, 33961781]; FANCL (BioGRID) [PMID 35271311]; FGFR3 (IntAct/BioGRID) [PMID 26186194, 28514442, 33961781]; GLIPR1L2 (IntAct/BioGRID) [PMID 28514442, 33961781]; HNF4A (BIND) [PMID 14988562]; IFITM1 (BioGRID) [PMID 34709727]; MAJIN (IntAct/BioGRID) [PMID 32296183]; MRPL16 (IntAct/BioGRID) [PMID 28514442, 33961781]; NECAB1 (IntAct/BioGRID) [PMID 32296183]; NPHP3 (IntAct/BioGRID) [PMID 26186194, 28514442, 33961781]; ORC3 (IntAct/BioGRID) [PMID 26186194, 28514442, 33961781]; PKMYT1 (BioGRID) [PMID 35271311]; PLCG1 (BioGRID) [PMID 26186194]; PML (IntAct/BioGRID) [PMID 26186194, 28514442, 33961781]; PNPLA4 (IntAct/BioGRID) [PMID 28514442, 33961781]; PYCR3 (BioGRID) [PMID 26186194]; RAB34 (IntAct/BioGRID) [PMID 28514442, 33961781]; RAB7A (BioGRID) [PMID 34432599].
SNX11 interacts with RABAC1 (IntAct/BioGRID) [PMID 25416956, 32296183]; REEP6 (IntAct/BioGRID) [PMID 32296183]; RMC1 (BioGRID) [PMID 26186194]; RPRM (IntAct/BioGRID) [PMID 32296183]; SMYD1 (IntAct/BioGRID) [PMID 32296183]; SMYD2 (IntAct/BioGRID) [PMID 32296183]; STK40 (IntAct/BioGRID) [PMID 26186194, 28514442, 33961781]; SUSD3 (IntAct/BioGRID) [PMID 28514442, 33961781]; TMEM150A (BioGRID) [PMID 33961781]; TNFRSF9 (IntAct/BioGRID) [PMID 28514442, 33961781]; TOP3B (BioGRID) [PMID 35748872]; YIF1A (IntAct/BioGRID) [PMID 32296183]; ZG16B (BioGRID) [PMID 26186194]; ZMYND10 (IntAct/BioGRID) [PMID 32296183].